# Lead

Organism: Homo sapiens
Source: Harmonizome dataset CTD Gene-Chemical Interactions
Set type: chemical
Association: gene-chemical associations by manual literature curation
Measurement: association by literature curation

Genes (135):
- ACE (angiotensin I converting enzyme)
- ACHE (acetylcholinesterase (Yt blood group))
- AGT (angiotensinogen)
- AHR (aryl hydrocarbon receptor)
- AKT1 (AKT serine/threonine kinase 1)
- ALAD (aminolevulinate dehydratase)
- ALPI (alkaline phosphatase, intestinal)
- ANXA1 (annexin A1)
- APEX1 (apurinic/apyrimidinic endodeoxyribonuclease 1)
- APOE (apolipoprotein E)
- APP (amyloid beta precursor protein)
- ARNT (aryl hydrocarbon receptor nuclear translocator)
- ATP1A1 (ATPase Na+/K+ transporting subunit alpha 1)
- BACE1 (beta-secretase 1)
- BAX (BCL2 associated X, apoptosis regulator)
- BCL2 (BCL2 apoptosis regulator)
- BDNF (brain derived neurotrophic factor)
- CA1 (carbonic anhydrase 1)
- CA2 (carbonic anhydrase 2)
- CASP3 (caspase 3)
- CAT (catalase)
- CBL (Cbl proto-oncogene)
- CHUK (component of inhibitor of nuclear factor kappa B kinase complex)
- CLDN5 (claudin 5)
- CP (ceruloplasmin)
- CRYZ (crystallin zeta)
- CSF2 (colony stimulating factor 2)
- CSNK1E (casein kinase 1 epsilon)
- CTNNB1 (catenin beta 1)
- CXCL8 (C-X-C motif chemokine ligand 8)
- CYP1A1 (cytochrome P450 family 1 subfamily A member 1)
- CYP7A1 (cytochrome P450 family 7 subfamily A member 1)
- DRD2 (dopamine receptor D2)
- EDN3 (endothelin 3)
- EFNA2 (ephrin A2)
- EGFR (epidermal growth factor receptor)
- EGR1 (early growth response 1)
- EIF2AK1 (eukaryotic translation initiation factor 2 alpha kinase 1)
- FAS (Fas cell surface death receptor)
- FOS (Fos proto-oncogene, AP-1 transcription factor subunit)
- FSHB (follicle stimulating hormone subunit beta)
- FYN (FYN proto-oncogene, Src family tyrosine kinase)
- GAD1 (glutamate decarboxylase 1)
- GLS (glutaminase)
- GLUL (glutamate-ammonia ligase)
- GRIA2 (glutamate ionotropic receptor AMPA type subunit 2)
- GRIK4 (glutamate ionotropic receptor kainate type subunit 4)
- GRIN1 (glutamate ionotropic receptor NMDA type subunit 1)
- GRM5 (glutamate metabotropic receptor 5)
- GSR (glutathione-disulfide reductase)
- GSTA1 (glutathione S-transferase alpha 1)
- GSTA2 (glutathione S-transferase alpha 2)
- GSTA4 (glutathione S-transferase alpha 4)
- GSTP1 (glutathione S-transferase pi 1)
- HFE (homeostatic iron regulator)
- HMOX1 (heme oxygenase 1)
- HSPA5 (heat shock protein family A (Hsp70) member 5)
- HTT (huntingtin)
- IFNG (interferon gamma)
- IGF1 (insulin like growth factor 1)
- IHH (Indian hedgehog signaling molecule)
- IL1B (interleukin 1 beta)
- ITGAX (integrin subunit alpha X)
- ITPR1 (inositol 1,4,5-trisphosphate receptor type 1)
- KRAS (KRas proto-oncogene, GTPase)
- LDLR (low density lipoprotein receptor)
- LEP (leptin)
- LHB (luteinizing hormone subunit beta)
- LHX3 (LIM homeobox 3)
- LIG4 (DNA ligase 4)
- MAP2K1 (mitogen-activated protein kinase kinase 1)
- MAP2K2 (mitogen-activated protein kinase kinase 2)
- MAPK1 (mitogen-activated protein kinase 1)
- MAPK3 (mitogen-activated protein kinase 3)
- MAPT (microtubule associated protein tau)
- MECP2 (methyl-CpG binding protein 2)
- MET (MET proto-oncogene, receptor tyrosine kinase)
- MME (membrane metalloendopeptidase)
- MMP2 (matrix metallopeptidase 2)
- MTR (5-methyltetrahydrofolate-homocysteine methyltransferase)
- MUTYH (mutY DNA glycosylase)
- NCAM1 (neural cell adhesion molecule 1)
- NEUROG1 (neurogenin 1)
- NFATC4 (nuclear factor of activated T cells 4)
- NFE2L2 (NFE2 like bZIP transcription factor 2)
- NFKB1 (nuclear factor kappa B subunit 1)
- NFKBIA (NFKB inhibitor alpha)
- NGFR (nerve growth factor receptor)
- NOS2 (nitric oxide synthase 2)
- NOS3 (nitric oxide synthase 3)
- NQO1 (NAD(P)H quinone dehydrogenase 1)
- NR3C1 (nuclear receptor subfamily 3 group C member 1)
- NT5C3A (5'-nucleotidase, cytosolic IIIA)
- NTRK2 (neurotrophic receptor tyrosine kinase 2)
- OCLN (occludin)
- OGG1 (8-oxoguanine DNA glycosylase)
- ORAI1 (ORAI calcium release-activated calcium modulator 1)
- PDGFRA (platelet derived growth factor receptor alpha)
- PLXNA4 (plexin A4)
- PON1 (paraoxonase 1)
- POU2F2 (POU class 2 homeobox 2)
- POU4F1 (POU class 4 homeobox 1)
- POU5F1 (POU class 5 homeobox 1)
- PPP2CA (protein phosphatase 2 catalytic subunit alpha)
- PRKCA (protein kinase C alpha)
- PRKCB (protein kinase C beta)
- PRKCD (protein kinase C delta)
- PRKCE (protein kinase C epsilon)
- PRKCG (protein kinase C gamma)
- PRKCI (protein kinase C iota)
- PRL (prolactin)
- PSEN1 (presenilin 1)
- PTGS2 (prostaglandin-endoperoxide synthase 2)
- PTHLH (parathyroid hormone like hormone)
- PTK2 (protein tyrosine kinase 2)
- RUNX2 (RUNX family transcription factor 2)
- SLC11A2 (solute carrier family 11 member 2)
- SLC1A1 (solute carrier family 1 member 1)
- SLC1A2 (solute carrier family 1 member 2)
- SLC1A3 (solute carrier family 1 member 3)
- SLC2A1 (solute carrier family 2 member 1)
- SLC6A1 (solute carrier family 6 member 1)
- SOST (sclerostin)
- SRC (SRC proto-oncogene, non-receptor tyrosine kinase)
- STIM1 (stromal interaction molecule 1)
- SYN1 (synapsin I)
- TF (transferrin)
- TH (tyrosine hydroxylase)
- TJP1 (tight junction protein 1)
- TJP2 (tight junction protein 2)
- TNF (tumor necrosis factor)
- TNFRSF1B (TNF receptor superfamily member 1B)
- TRPC1 (transient receptor potential cation channel subfamily C member 1)
- VDR (vitamin D receptor)
- XRCC4 (X-ray repair cross complementing 4)

Link: http://ctdbase.org/detail.go?type=chem&acc=D007854
